Relations of Homo sapiens PCDHA10 in MSigDB transcription factor motif sets, through Pathway Commons

PCDHA10 has its expression controlled by ARNT; LEF1; LMO2; MAFG; MAX; MYC; MYCN; TCF3.